Organism: Homo sapiens
Source: Gene Ontology annotations
Aspect: biological process
Evidence codes: IBA biological aspect of ancestor; IDA direct assay; IEA electronic annotation; IGI genetic interaction; IMP mutant phenotype; IPI physical interaction

Genes annotated directly (19):
- RAB33B (RAB33B, member RAS oncogene family): involved in, IGI with RAB6A (has input CSGALNACT2) PMID:20163571; IMP (has input RAB6A) PMID:20163571
- COG7 (component of oligomeric golgi complex 7): involved in, IMP PMID:16510524
- RIPOR1 (RHO family interacting cell polarization regulator 1): involved in, IMP PMID:27807006
- ARFRP1 (ARF related protein 1): involved in, IMP PMID:19224922; IBA
- ARL1 (ARF like GTPase 1): involved in, IMP PMID:19224922
- PACS1 (phosphofurin acidic cluster sorting protein 1): involved in, IBA
- IFT20 (intraflagellar transport 20): acts upstream of or within, IMP PMID:23530209
- RAB6A (RAB6A, member RAS oncogene family): involved in, IDA PMID:12447383; IDA PMID:18243103
- SORL1 (sortilin related receptor 1): involved in, IDA (has input APP) PMID:17855360
- OPTN (optineurin): involved in, IMP PMID:15837803; IBA
- GBP5 (guanylate binding protein 5): involved in, IDA PMID:21151871
- BICD2 (BICD cargo adaptor 2): involved in, IMP PMID:25962623; IBA; IEA
- GAK (cyclin G associated kinase): involved in, IMP (has input GGA3) PMID:16155256
- SYS1 (SYS1 golgi trafficking protein): involved in, IBA
- LACRT (lacritin): involved in, IDA PMID:16923831
- OBSL1 (obscurin like cytoskeletal adaptor 1): involved in, IMP (has input CUL7) PMID:21572988
- CSNK1D (casein kinase 1 delta): acts upstream of or within, IMP (occurs in retinal pigment epithelial cell; has input GOLGA2) PMID:24648492; IMP (occurs in retinal pigment epithelial cell; has input IFT20) PMID:24648492
- PAQR3 (progestin and adipoQ receptor family member 3): acts upstream of or within, IPI with RPS6KA2 PMID:17724343 | involved in, IDA (part of positive regulation of cholesterol biosynthetic process; part of positive regulation of SREBP signaling pathway) PMID:26311497; IBA
- GCC2 (GRIP and coiled-coil domain containing 2): involved in, IMP PMID:16885419

Further genes annotated to more specific terms (10):
- TMED10 (transmembrane p24 trafficking protein 10)
- RAB6C (RAB6C, member RAS oncogene family)
- ARL5B (ARF like GTPase 5B)
- RAB6D (RAB6D, member RAS oncogene family)
- ARL5C (ARF like GTPase 5C)
- RAB41 (RAB41, member RAS oncogene family)
- ARL5A (ARF like GTPase 5A)
- ARF1 (ARF GTPase 1)
- GOLPH3 (golgi phosphoprotein 3)
- RAB6B (RAB6B, member RAS oncogene family)

GO term: protein localization to Golgi apparatus
A process in which a protein is transported to, or maintained in, a location within the Golgi apparatus.
Identifier: GO:0034067
Synonyms: protein localisation in Golgi apparatus; protein localization in Golgi apparatus
Parent terms: is a protein localization to organelle
Child terms with annotated genes: protein retention in Golgi apparatus (3); protein localization to ERGIC (1); protein localization to Golgi membrane (9)
